negative regulation of germ cell proliferation
Drosophila melanogaster, Gene Ontology annotations

Any process that stops, prevents or reduces the frequency, rate or extent of germ cell proliferation.

Identifier: GO:1905937
Synonyms: down regulation of germ cell proliferation; down-regulation of germ cell proliferation; downregulation of germ cell proliferation
Parent terms: is a negative regulation of cell population proliferation; is a negative regulation of multicellular organismal process; is a regulation of germ cell proliferation
Regulates: negatively regulates germ cell proliferation
Child terms with annotated genes: negative regulation of male germ cell proliferation (3)
Aspect: biological process
Evidence codes: IGI genetic interaction

Genes annotated directly (1):
- smg (smaug): involved in, IGI with osk PMID:38608012

Further genes annotated to more specific terms (3):
bam, bgcn, Doa
